Organism: Homo sapiens
Source: miEAA, GO Annotations indirect mature

microRNAs (39):
hsa-miR-371a-5p, hsa-miR-197-3p, hsa-miR-3155b, hsa-miR-15b-5p, hsa-miR-372-5p, hsa-miR-6131, hsa-miR-411-5p, hsa-miR-106b-5p, hsa-miR-484, hsa-miR-331-3p, hsa-let-7b-5p, hsa-miR-3155a, hsa-miR-155-5p, hsa-miR-215-5p, hsa-miR-92b-3p, hsa-miR-483-5p, hsa-miR-218-5p, hsa-miR-92a-3p, hsa-miR-6801-5p, hsa-miR-183-5p, hsa-miR-4781-3p, hsa-miR-26b-5p, hsa-miR-373-5p, hsa-miR-371b-5p, hsa-miR-378a-5p,
hsa-miR-17-5p, hsa-miR-193b-5p, hsa-miR-6848-3p, hsa-miR-21-5p, hsa-miR-616-5p, hsa-miR-3663-5p, hsa-miR-4716-5p, hsa-miR-6832-5p, hsa-miR-6843-3p, hsa-miR-1303, hsa-miR-744-5p, hsa-miR-9-5p, hsa-miR-192-5p, hsa-miR-5587-5p

microRNA set: glutaminyl-tRNA aminoacylation (GO:0006425)
